# regulation of cold-induced thermogenesis (GO:0120161)

Organism: Mus musculus
Source: miEAA, GO Annotations indirect mature

microRNAs (6):
- mmu-miR-10a-5p
- mmu-miR-339-5p
- mmu-miR-669e-5p
- mmu-miR-10b-5p
- mmu-miR-706
- mmu-miR-431-5p
